Organism: Mus musculus
Source: miEAA, GO Annotations indirect mature

microRNAs (29):
mmu-miR-466l-5p mmu-miR-709 mmu-miR-15a-5p mmu-miR-339-5p mmu-miR-7b-5p mmu-miR-466k mmu-miR-362-5p mmu-miR-466a-5p mmu-miR-10a-5p mmu-miR-743b-3p mmu-miR-1912-3p mmu-miR-758-3p mmu-miR-5135 mmu-miR-466i-5p mmu-miR-466d-5p mmu-miR-466p-5p mmu-miR-743a-3p mmu-miR-139-5p mmu-miR-511-3p mmu-miR-466e-5p mmu-miR-1198-5p mmu-miR-3082-5p mmu-miR-149-5p mmu-miR-741-3p mmu-miR-10b-5p
mmu-miR-1199-5p mmu-miR-1839-5p mmu-miR-298-5p mmu-miR-1187

microRNA set: ADP phosphatase activity (GO:0043262)
